Organism: Mus musculus
Source: Mouse Genome Informatics, Mammalian Phenotype annotations of single-gene genotypes

Genes whose perturbation gives this phenotype (3):
- Lrp1 (low density lipoprotein receptor-related protein 1): Lrp1<tm3Ajmr>/Lrp1<tm3Ajmr> PMID:16382151
- Mfsd1 (major facilitator superfamily domain containing 1): Mfsd1<tm1a(KOMP)Wtsi>/Mfsd1<tm1a(KOMP)Wtsi> PMID:31661432
- Nr1h4 (nuclear receptor subfamily 1, group H, member 4): Nr1h4<tm1.1Mbj>/Nr1h4<tm1.1Mbj> PMID:23700488

Further genes annotated to more specific terms (2):
Ccr5, Mir122

Phenotype: abnormal liver perisinusoidal space morphology
any structural anomaly of the extravascular space in the liver between the parenchymal cells and a sinusoid that contains the blood plasma
Identifier: MP:0008988
Synonyms: abnormal hepatic perisinusoidal space morphology; abnormal space of Disse morphology
Parent terms: is a abnormal liver lobule morphology
Child terms with annotated genes: abnormal Ito cell morphology (2)
